MPPG
Homo sapiens, Probes & Drugs

Targets (5):
- GRM2 (glutamate metabotropic receptor 2): biochemical pActivity 4.96
- GRM4 (glutamate metabotropic receptor 4): antagonist; biochemical pActivity 4.2
- GRM6 (glutamate metabotropic receptor 6): antagonist
- GRM7 (glutamate metabotropic receptor 7): antagonist
- GRM8 (glutamate metabotropic receptor 8): antagonist; biochemical pActivity 4.33
